# TNF receptor superfamily (TNFSF) members mediating non-canonical NF-kB pathway

Organism: Homo sapiens
Source: miEAA, miRPathDB Reactome mature

microRNAs (2):
hsa-miR-345-5p, hsa-miR-34a-5p
